# negative regulation of TORC2 signaling

Organism: Candidozyma auris
Source: Gene Ontology annotations
Aspect: biological process
Evidence codes: IEA electronic annotation

Any process that stops, prevents or reduces the frequency, rate or extent of TORC2 signaling.

Genes annotated directly (1):
- B9J08_000291: acts upstream of or within, IEA

Identifier: GO:1903940
Synonyms: down regulation of TORC2 signal transduction; down regulation of TORC2 signaling; down-regulation of TORC2 signal transduction; down-regulation of TORC2 signaling; downregulation of TORC2 signal transduction; downregulation of TORC2 signaling
Parent terms: is a negative regulation of TOR signaling; is a regulation of TORC2 signaling
Regulates: negatively regulates TORC2 signaling
